xylulose-5-phosphate
Homo sapiens, DSigDB

Evidence: text mining of abstracts

Genes named with it (1):
- DDR2 (discoidin domain receptor tyrosine kinase 2): PMID 22645655, 21570429, 21570429, 24405865, 24132392, 24132392
